Organism: Homo sapiens
Source: Probes & Drugs

Targets (10):
- TP53 (tumor protein p53): biochemical pActivity 4.6
- CYP3A4 (cytochrome P450 family 3 subfamily A member 4): biochemical pActivity 4.8
- CYP2C19 (cytochrome P450 family 2 subfamily C member 19): biochemical pActivity 5.4
- LEF: biochemical pActivity 4.5
- CYP2C9 (cytochrome P450 family 2 subfamily C member 9): biochemical pActivity 4.8
- TSHR (thyroid stimulating hormone receptor): biochemical pActivity 4.5
- RORC (RAR related orphan receptor C): biochemical pActivity 4.47
- MAPK1 (mitogen-activated protein kinase 1): biochemical pActivity 4.4
- CYP1A2 (cytochrome P450 family 1 subfamily A member 2): biochemical pActivity 6.0
- FFP: biochemical pActivity 5.3

Compound: PD209415
